# mesothelial cell

Organism: Danio rerio
Source: ZFIN single-gene phenotypes, by affected structure or process
Aspect: zebrafish anatomy

Genes whose perturbation gives this phenotype (1):
- smo (smoothened, frizzled class receptor): (distributed) smo<b641/b641> ZDB-PUB-090511-18; (decreased amount) smo<b641/b641> ZDB-PUB-090511-18

Identifier: ZFA:0009040
Synonyms: mesothelial cells
Parent terms: is a anatomical entity; is a squamous epithelial cell; is a lining cell
